# UBE2K

Organism: Homo sapiens
Source: Enrichr library Enrichr Submissions TF-Gene Coocurrence
Set type: genes that most often occur with a transcription factor in gene lists submitted by users
Resource: http://amp.pharm.mssm.edu/Enrichr

Genes (299):
ACLY, ACTB, ACTG1, ACTN1, ACTR2, ACTR3, AK2, ALDOA, ANP32E, ANXA2, ARF4, ARPC2, ATP1A1, ATP1B1, ATP2A2, ATP5F1A, ATP5F1B, ATP5F1C, ATP6V1A, BCLAF1, BHLHE40, BZW1, C1QBP, CACYBP, CALM1,
CALR, CAND1, CANX, CAPRIN1, CAPZA2, CBX3, CBX5, CCT2, CCT3, CCT4, CCT5, CCT6A, CCT7, CCT8, CDC42, CELSR1, CFL1, CLTC, CMPK1, CNBP, CORO1C, COX5A, CPSF6, CSDE1, CSE1L,
CTDSP2, CUL3, CYCS, DDOST, DDR2, DDX21, DDX3X, DDX5, DDX6, DEK, DHX15, DNAJA1, DNAJB6, DNM1L, DNPEP, DPYSL2, DSTN, DYNLL1, EEF1A1, EEF2, EIF1, EIF2S1, EIF2S2, EIF3A, EIF4A1,
EIF4A2, EIF4G2, EIF4H, EIF5, EIF5A, ENO1, EPRS1, ETF1, FLNB, FTH1, FUBP1, FUS, G3BP1, G3BP2, GAPDH, GARS1, GDI2, GLRX3, GLS, GNAS, GNB1, GPI, GSK3B, GSPT1, H2AZ1,
HINT1, HMGB1, HMGB2, HMGCS1, HNRNPA1, HNRNPA2B1, HNRNPA3, HNRNPAB, HNRNPC, HNRNPD, HNRNPF, HNRNPK, HNRNPM, HNRNPR, HNRNPU, HOOK1, HOOK2, HPRT1, HSP90AA1, HSP90AB1, HSP90B1, HSPA4, HSPA5, HSPA8, HSPA9,
HSPD1, HSPE1, HSPH1, IDH1, IPO5, IPO7, IQGAP1, ITM2C, KHDRBS1, KIF5B, KPNA2, KPNA3, KPNB1, LDHA, LGALS1, LMNB1, LRIG1, MAPK1, MAT2A, MATR3, MBNL1, MDH1, MDH2, MLF2, MRPS12,
MRPS7, MTDH, MYH9, NAA50, NACA, NAP1L1, NARS1, NCOA3, NONO, NPM1, NUCKS1, NUCLEOLIN, NUDT21, NUFIP2, OLA1, P4HB, PA2G4, PABPC1, PAFAH1B1, PAPOLA, PARK7, PCBP1, PCBP2, PCNA, PDIA3,
PDIA6, PDPK1, PEBP1, PFN1, PGAM1, PGK1, PICALM, PITRM1, PKM, PKN1, POLR1B, POLR1G, PPA1, PPIA, PPP1CB, PPP2CA, PPP3CA, PRDX1, PRDX2, PRDX6, PRKAR1A, PRKCSH, PRNP, PSAP, PSMA1,
PSMA2, PSMA3, PSMA4, PSMA5, PSMA6, PSMA7, PSMB1, PSMD1, PSMD11, PSMD12, PSMD14, PTBP1, PTEN, PTGES3, PTMA, RAB10, RAB11A, RAB14, RAB1A, RAB2A, RAB7A, RAC1, RAD23B, RAN, RANBP1,
RAP1A, RAP1B, RBBP4, RBM39, RHOA, RPL10A, RPL5, RPLP0, RPS14, RPS15A, RPS24, RPS3, RRM2, RTN3, RTN4, SERBP1, SET, SFPQ, SKP1, SLC25A3, SLC25A5, SMARCA5, SRSF1, SRSF2, SRSF3,
SRSF7, SSB, SSR1, STIP1, STMN1, SUB1, SYNCRIP, TARDBP, TBL1XR1, TCP1, TFRC, TM9SF3, TMPO, TNPO1, TOMM20, TOP1, TOP2A, TPI1, TPM3, TPT1, TRA2B, TRAF3, TUBA1B, TUBB, TUBB4B,
TXNRD1, UBE2D3, UBE2G1, UBE2L3, UBE2N, UBQLN1, UCHL5, UGP2, USP14, VAPA, VCP, VDAC1, VDAC2, VIM, WDR1, XPO1, XRCC5, YBX1, YWHAB, YWHAE, YWHAG, YWHAH, YWHAQ, YWHAZ
